Organism: Pseudomonas aeruginosa PAO1
Source: Gene Ontology annotations
Aspect: molecular function
Evidence codes: IDA direct assay

Genes annotated directly (1):
- wzy: enables, IDA PMID:21498511; IDA PMID:24309320

GO term: O antigen polymerase activity
Catalysis of the polymerization of o-antigen chains. O-antigens are tetra- and pentasaccharide repeat units of the cell walls of Gram-negative bacteria and are a component of lipopolysaccharide.
Identifier: GO:0008755
Synonyms: O-antigen polymerase activity
Parent terms: is a hexosyltransferase activity
